GO term: methionyl-tRNA aminoacylation
Species: Gallus gallus
Database: Gene Ontology annotations
Description: The process of coupling methionine to methionyl-tRNA, catalyzed by methionyl-tRNA synthetase. The methionyl-tRNA synthetase is a class-I synthetase. The activated amino acid is transferred to the 2'-OH group of a methionine-accetping tRNA. The 2'-O-aminoacyl-tRNA will ultimately migrate to the 3' position via transesterification.
Identifier: GO:0006431
Parent terms: is a tRNA aminoacylation for protein translation
Aspect: biological process
Evidence codes: IBA biological aspect of ancestor; IEA electronic annotation

Genes annotated directly (1):
- F1P137: involved in, IEA; IBA
